Organism: Homo sapiens
Source: ChEA3 tissue library, breast
Content: genes co-expressed with the factor in samples of this tissue

Co-expressed genes (300):
RP11-138C24.2, NFIB, USF3, NDUFA5P2, MTRNR2L8, H1-1, AGO2, RPS29P22, TULP4, PRR14L, ROPN1, CEP192, LRP6, ZNF571, SFT2D2, GATAD2B, ZNF460, ATP6V0E1P3, AGO1, MEX3A, HIVEP1, USP34, CEP350, ASH1L, QSER1,
ZNF93, ALMS1, MDN1, UBN2, SMARCC1, MTRNR2L6, RP11-512G4.1, ZBTB24, MGA, NCKAP5, AC024067.1, CDKAL1, KIAA1549, NHSL1, WNK1, MTRNR2L11, CASP2, ZNF292, PRRC2C, POU2F1, BNIP3P27, BCL11A, ZNF318, RO60, LATS1,
INO80D, REPS1, MTMR12, ZMYM4, NOL4L, ARHGEF9, ZNF711, ZNF507, ZNF462, PHF20L1, RP11-157L3.6, ETV6, SCAF4, ATF7IP, RP11-491H9.4, DLGAP1, ATAD2B, TET3, THAP5P1, AP000662.9, NOTCH2NLA, CREB3L2, RFX3, ARHGAP21, BRWD3,
RP11-15H20.8, USP6NL, FBXL4, ABI2, AC003989.4, SNX27, ELK4, TMED11P, PLCH1, BIRC6, RP11-312P21.2, LRRC8B, PHC3, ZNF260, KMT2A, HELZ, CBX5, ZNF451, AC121251.1, TRPS1, DYRK1A, EPB41, ATXN7L1, ZNF695, TEX15,
MKI67, RP11-21M7.2, AC069063.1, SOS1, ROPN1B, TP53BP2, CCSER2, REV3L, PPP1R9A, IL12RB2, CHD7, ANKRD17, CEP128, MTRNR2L1, MIB1, CHRM3, SMG1, TET2, SLCO5A1, ZNF521, CLEC4F, ZFHX4, L3MBTL4, NFAT5, RP11-598P20.3,
POMC, MKLN1, PPARGC1A, TTC3, TIGD1, RP11-1113L8.6, CNOT4, COCH, SHPRH, SBNO1, MAML2, DIP2C-AS1, RAD51B, RAVER2, SERTAD4, USP13, DNAH14, APBA1, H2AC16, RP11-346C16.1, MTRNR2L10, EIF4EBP2, MTRNR2L2, GPBP1L1, CARMIL1,
POMK, RP11-427P5.2, CENPF, ESRRG, XRN1, HORMAD1, USP37, KMT2E, CLOCK, USP54, CASP8AP2, R3HDM1, ADD2, MBD5, FKBP1AP2, MAP3K2, NPAT, COX5BP3, CLMN, SERPINB12, AMER1, KRT12, ABCA13, PTAR1, ASXL2,
MCM9, PDK3, FOXC1, TCF20, TICRR, DGKH, SETD5, SEPTIN3, AC104058.1, GDAP2, NUP214, PHF3, DLX5, DDI2, RP11-453N18.1, CRACD, FAM117B, RNF152, JTBP1, HACE1, GAB1, LPP, ZNF621, VANGL2, ZNF280C,
NCOA2, TNRC6B, TRIM2, SYNE2, BMS1P22, MTRNR2L12, SPDYE2, TMOD2, CLEC7A, SMARCA2, YWHAQP6, NCOA6, ICE1, USP24, TPM3P9, NIPBL, UBAP2, NHLRC2, ZNF33A, PDK1, PHACTR4, RP11-511I11.1, ZNF33B, AGO3, NAPEPLD,
ZBTB44, TASOR2, STRN, NSD1, EP300, SMCHD1, EDDM3CP, CTXN3, RANBP17, KLHL24, HDAC4, RP11-801G16.2, TMEM14EP, KLHL23, GUCY2C, PRR4, ACTG1P21, NF1, CCSAP, LYST, GALNT13, DNAH11, ERC1, SP4, RP11-293K19.1,
CREB1, ZNF736, KALRN, AC003989.3, WDR7, C1orf198, PRIMA1, TTLL4, H2BC7, DUSP9, RBM12B, PTBP3, ARID1B, OR5M6P, SLC12A1, BTBD3, KLHL11, PRICKLE1, POGZ, WNK3, PTPN4, CPLANE1, RP11-159H10.4, NDUFS5P1, DICER1,
ACTR3B, NCOA1, BP-2171C21.5, LCLAT1, VDAC1P3, PHIP, HUWE1, RP11-311B14.1, YES1, EYA3, ZNF124, MTCL2, DEPDC5, RAPH1, ZNF644, AFG2A, RP11-72I2.1, RNF169, RP11-274B21.1, SEPTIN4, TAS2R64P, RP5-1100E15.4, GRHL1, ZNF184, ZNF518B

Transcription factor: TET1 (tet methylcytosine dioxygenase 1)
